TG(22:0/20:3n6/18:3(6Z,9Z,12Z))
Homo sapiens, Harmonizome dataset HMDB Metabolites of Enzymes

Link: http://www.hmdb.ca/metabolites/HMDB46717
Set type: metabolite
Association: protein-metabolite associations by manual literature curation
Measurement: association by literature curation

Genes (34):
- APOA1 (apolipoprotein A1)
- APOA4 (apolipoprotein A4)
- APOA5 (apolipoprotein A5)
- APOB (apolipoprotein B)
- APOC3 (apolipoprotein C3)
- APOE (apolipoprotein E)
- CD36 (CD36 molecule (CD36 blood group))
- CEL (carboxyl ester lipase)
- CES1 (carboxylesterase 1)
- CETP (cholesteryl ester transfer protein)
- CPT1A (carnitine palmitoyltransferase 1A)
- CPT1B (carnitine palmitoyltransferase 1B)
- CPT2 (carnitine palmitoyltransferase 2)
- DGAT1 (diacylglycerol O-acyltransferase 1)
- DGAT2 (diacylglycerol O-acyltransferase 2)
- LIPA (lipase A, lysosomal acid type)
- LIPC (lipase C, hepatic type)
- LIPE (lipase E, hormone sensitive type)
- LIPF (lipase F, gastric type)
- LIPG (lipase G, endothelial type)
- LPL (lipoprotein lipase)
- MGLL (monoglyceride lipase)
- MOGAT1 (monoacylglycerol O-acyltransferase 1)
- MOGAT2 (monoacylglycerol O-acyltransferase 2)
- MOGAT3 (monoacylglycerol O-acyltransferase 3)
- MTTP (microsomal triglyceride transfer protein)
- P4HB (prolyl 4-hydroxylase subunit beta)
- PLB1 (phospholipase B1)
- PNLIP (pancreatic lipase)
- PNLIPRP1 (pancreatic lipase related protein 1)
- PNLIPRP2 (pancreatic lipase related protein 2 (gene/pseudogene))
- PNPLA3 (patatin like domain 3, 1-acylglycerol-3-phosphate O-acyltransferase)
- PNPLA4 (patatin like domain 4, phospholipase and triacylglycerol lipase)
- SLC27A1 (solute carrier family 27 member 1)
